Disease: CLEFT LIP AND PALATE-CRANIOFACIAL DYSMORPHISM-CONGENITAL HEART DEFECT-HEARING LOSS SYNDROME
Species: Homo sapiens
Database: Rat Genome Database disease ontology annotations
Description: This is a syndromic disease that has developmental abnormalities involving structures of the heart, cleft lip/palate, craniofacial dysmoprhism, and hearing loss. It has material basis in mutation in the HYAL2 gene on chromosome 3p21.31.
Identifier: DOID:9009257
Synonyms: CLEFT LIP AND PALATE/CRANIOFACIAL DYSMORPHISM/CONGENITAL HEART DEFECT/HEARING LOSS SYNDROME; cleft lip and palate, craniofacial dysmorphism, congenital heart defect, deafness syndrome; hyaluronidase 2 deficiency
Parent terms: is a orofacial cleft; is a congenital heart disease; is a Hearing Loss; is a Craniofacial Abnormalities
Evidence codes: IAGP association of genotype and phenotype

Genes annotated directly (1):
- HYAL2 (hyaluronidase 2): IAGP from ClinVar PMID:25741868
